Mitophagy
Drosophila melanogaster, FlyEnrichr library KEGG 2019

Set type: genes taking part in a curated pathway

Genes (36):
- IKKepsilon (I-kappaB kinase epsilon)
- Atg8b (Autophagy-related 8b)
- CkIIbeta2 (Casein kinase II beta2 subunit)
- Atg8a (Autophagy-related 8a)
- Src64B (Src oncogene at 64B)
- Tbc1d15-17 (TBC1 domain family member 15/17)
- Fis1 (Fission, mitochondrial 1)
- Ssl (Suppressor of Stellate-like)
- Jra (Jun-related antigen)
- sima (similar)
- crc (cryptocephal)
- Ras64B (Ras oncogene at 64B)
- BNIP3 (BNIP3)
- PEK (pancreatic eIF-2alpha kinase)
- Marf (Mitochondrial assembly regulatory factor)
- Tom7 (Translocase of outer membrane 7)
- CkIIbeta (Casein kinase II beta subunit)
- Atg9 (Autophagy-related 9)
- CG5676 (uncharacterized protein)
- foxo (forkhead box, sub-group O)
- Rab7 (Rab7)
- park (parkin)
- Pgam5 (Phosphoglycerate mutase 5)
- CG40635 (uncharacterized protein)
- CkIIalpha (casein kinase IIalpha)
- Atg6 (Autophagy-related 6)
- bsk (basket)
- Ras85D (Ras oncogene at 85D)
- Ste12DOR (Stellate 12D orphon)
- Pgam5-2 (Phosphoglycerate mutase 5-2)
- Atg5 (Autophagy-related 5)
- fzo (fuzzy onions)
- Usp30 (Ubiquitin specific protease 30)
- CG12511 (uncharacterized protein)
- Usp8 (Ubiquitin specific protease 8)
- Miro (Mitochondrial Rho)
